GO term: prostaglandin catabolic process
Species: Bos taurus
Database: Gene Ontology annotations
Description: The chemical reactions and pathways resulting in the breakdown of prostaglandin.
Identifier: GO:1905344
Synonyms: prostaglandin breakdown; prostaglandin catabolism; prostaglandin degradation
Parent terms: is a prostanoid catabolic process
Aspect: biological process
Evidence codes: IEA electronic annotation

Genes annotated directly (1):
- ABHD16A (abhydrolase domain containing 16A, phospholipase): involved in, IEA
